multiple epiphyseal dysplasia with myopia and deafness
Homo sapiens, Alliance of Genome Resources disease annotations

A syndrome characterized by typically mild epiphyseal dysplasia, progessive myopia, retinal thinning, crenated cataracts, conductive deafness and brachydactyly that has material basis in heterozygous mutation in the COL2A1 gene on chromosome 12q13.11.

Identifier: DOID:0111348
Synonyms: EDMMD; multiple epiphyseal dysplasia, Beighton type; multiple epiphyseal dysplasia-myopia-deafness syndrome; multiple epiphyseal dysplasia with myopia and conductive deafness
Parent terms: is a autosomal dominant disease; is a myopia; is a multiple epiphyseal dysplasia; is a syndrome; is a Conductive Hearing Loss
Evidence codes: IAGP association of genotype and phenotype

Associated genes (1):
- COL2A1 (collagen type II alpha 1 chain): implicated, IAGP
